# lateral posterior nucleus of thalamus

Organism: Homo sapiens
Source: Harmonizome dataset Allen Brain Atlas Prenatal Human Brain Tissue Gene Expression Profiles
Set type: tissue
Association: gene-tissue associations by differential expression of gene across tissues
Measurement: gene expression by microarray

High expression (1005):
LOC401176, ASB2, RPP40, OTUB2, SPMAP2, SH2D5, B3GNT7, PTPN3, ACSL3, TNFSF8, OR14I1, MEI1, FZD9, CREG1, PRR13P3, EPHA1, CYSRT1, IP6K3, CNTN4, SNN, LYPD8, HOMER2, CTLA4, CPNE9, POU2F1,
B3GNT3, SPTSSB, SMCO2, NT5DC2, TSPAN17, UCP1, RAB37, INPP5A, ZDHHC14, POMK, LNPK, STAC, SPINK2, RBM46, LRTM2, B3GLCT, HRC, DMKN, PRICKLE1, HACD1, MRAP2, TSPAN2, RASL10B, ITGB1BP2, TAFA4,
UNC5B-AS1, RASSF5, CYB5D1, UPRT, KRTDAP, ENTPD2, SAMD5, MFSD11, SMYD2, WDR41, WDR1, CDH7, MYH15, CD83, TBPL1, CD47, SH3RF2, HPS1, CATSPERZ, PDE5A, USP29, TMEM242, RNF220, ZAP70, BPIFB2,
PPP1R14B, SLC2A6, HOXA11, PRDX5, LGALS14, C17orf75, NAA80, NANOGP1, SYNPO2L, GALNT14, SLC9D1, KITLG, RGS13, PLXNB3, GDPD4, PIK3R3, FLCN, PRKCH, IDI1, RGS19, ZDHHC13, DCBLD1, TMEM41A, FBXO47, PLAAT1,
MRPS15, C11orf24, ENTREP3, LYSMD1, PKIB, NXPE1, MGAT5B, GABRR1, PIGP, MAP6D1, ZP1, PTP4A3, REEP1, ST3GAL3, CRTAM, TINCR, TPD52, ANO2, UBTD1, LOC100129781, SYNE3, NRXN1, KLF6, AAGAB, ADAM19,
CALML3, TRIM31, C2CD2, OXGR1, RGS16, PRELID2, FAM20C, SAE1, PSMB6, WSB2, FAM86JP, DKK3, GADD45GIP1, LHX9, VAT1, NAT14, KCMF1, FAM241B, MMP25, OR3A2, CDADC1, DNAJC6, ADAM23, CNTN6, KATNAL1,
TSPYL6, SP6, MYOT, SLC66A3, LINC01549, GGH, RSU1, KCNJ12, PCNX3, LRRC39, RIPPLY1, ARHGEF16, PSME3, MTMR2, RAG1, TIMM23, ZSWIM9, C11orf87, TPMT, TCAP, AP3S1, CHGA, DNASE1L2, MTUS2, DIRAS1,
OR10H3, GPR82, NTAN1, NR2F1-AS1, B3GALNT2, ALDH1B1, JCAD, NUTF2, OC90, ATP2A3, EXOC3-AS1, METTL9, FHL3, PALM2AKAP2, ZMYM4, TPRG1L, NRN1, KLHL41, CHST1, AGRN, NT5C3B, MMAB, CDR2, ZRANB3, SEPTIN4,
GJC3, BAD, RETREG1, HOMEZ, CTNNB1, MGC39545, TMEM266, XDH, LINC02716, ISG15, EEF2KMT, GALNT17, ARHGEF17, IZUMO4, SPTLC3, UGT2A1, DYNC1LI1, SLC35B1, LINC00598, PGAM2, PEBP1, SDC1, CD247, COLGALT1, OLFM1,
YAF2, PYY, DNASE1, NTNG1, WNT9B, AARSD1, C9orf152, MTFMT, NME2P1, ADCK2, SEC62, MAL2, GCK, VPS8, EPHB3, LMO1, KCNT1, FABP12, CDK8, SHISAL1, ATP5MC3, PANK3, NME2, TAMM41, TAF6,
DR1, EGFL6, TOX2, NCMAP, UNC13A, LOC732272, IHH, FAM25A, ORM2, NKD2, LHFPL6, NDUFB2, SYPL2, RGMA, FLVCR1-DT, SLC66A1LP, IMPA1, MCF2, KRTAP9-3, C5orf22, BCAT1, RTL3, FOCAD, SURF2, C1orf74,
IGSF21, ENTPD3, RTL9, GSTP1, TMEM126A, IVL, RNF217, NTAQ1, LOC100126784, CCDC71, SYNDIG1L, KCNA4, TCFL5, KLK4, RNF175, MEF2A, SPIDR, SLC37A1, PMEL, WASH2P, MMS19, TMPRSS3, TRPC1, ARMC9, VPS13D,
MTMR7, SH2D3A, NECAB2, MROH1, KLHL13, CYGB, PYGB, RWDD2B, NUDT6, FUT9, DAGLA, IFFO2, CD274, KCNJ5, TMEM154, MAGEA1, RORA, GGCT, MAP3K21, DMBX1, NTF3, PLS1, EPPK1, VTCN1, MATN3,
PGM2L1, CENPS, SCUBE3, HSD11B2, DHCR7, GTF3A, SLC75A1, CHST2, PIP4K2C, LIMK2, IFI27L1, STPG1, OPRM1, TP53AIP1, BIN3-IT1, SOX30, HS3ST5, KLRD1, DNAH14, RPS6KC1, CACHD1, TES, MST1R, DOK4, PAK5,
RNF6, FAM110A, C3orf62, MARK4, DLEU7, VKORC1, IMMP2L, NAGS, ADCY6, ADM2, IL15, BSPRY, PROX1, CFAP144P1, STX19, TMEM63C, HDC, GFPT1, INTS3, PM20D1, THUMPD3, PLA2G12A, RIOK3, TRMT6, ICMT-DT,
IFRD1, HINT1, CARS2, LOC644006, NSUN5P2, PRKN, USP32, GDPD5, ISOC1, SERPINE1, CMSS1, RHBDD3, COA3, RDH12, HIC2, CLUH, SPATA19, C1orf53, OR8D2, UBL4B, FKBP3, RAB6D, STMN2, RFPL4B, SPINT2,
RGS17, TAF11, TNKS, LOC649305, MGA, SHOX2, DDA1, TXN, STOML1, LOC392145, REG1B, MYO1C, INSL3, CHRNB2, RHEX, BMPER, ESRP1, SCO1, TEC, TLDC2, FASN, ANXA3, TBC1D19, CPNE4, IKBKE,
HYAL3, ZNF774, TOX, AFAP1-AS1, B3GNT4, POGK, QTGAL, WBP1L, SRSF12, ACOT7, FAM86B3P, GUCA1A, NIPA2, C1QTNF9, AKAP6, SCN5A, MRPL44, MARCHF11, NR2F1, RAB6A, PDZK1, SPI1, SERPINB3, ABR, ESYT1,
KCNK10, ADAM30, TCERG1L, GLI4, DHRS13, LKAAEAR1, CHRM2, OPRK1, TNNC1, B3GALNT1, BLVRA, ACHE, MTCH2, TP53I3, SDR16C5, FIGNL2, TCF7L2, UBE2D2, PUSL1, LZTR1, PGAP4, LOC642852, TTC9, CDC42, S1PR2,
ATP6V0B, RRAGC, LILRP2, MAGI1, CXCR3, ERO1A, FUCA1, C8A, RHBG, SDC3, CIP2A, MGC16025, TRIM2, MTHFD1L, FZD10-AS1, WFDC13, LINC03042, NTS, LCMT1, CARD19, FBLIM1, NDUFA12, CAPZA1, C3orf52, MTERF2,
TM4SF4, CAPN13, TXNDC17, SMPDL3B, SLC5A6, PPIAL4G, MLYCD, ASPSCR1, ZNF436, SERPINB4, STX18, ACRV1, PRMT6, RBMS1, KRTAP12-1, PLCB3, GRXCR1, SMAP1, NGLY1, IER3, COA8, ST20, FRMPD2, USP31, SASH1,
LRRN1, AKR1E2, COX8C, TICAM1, COMMD1, CHRNA6, ACBD6, BCAT2, CACFD1, ARMC10, CYLD, ZNF696, RAB11A, PEPD, ZNF702P, EPHA8, SYNPO2, D2HGDH, DKK4, TMEM65, MOGAT1, ELFN1, GPR61, RAB6C, SPATA31C1,
YKT6, KIAA0232, ENTPD6, OR12D3, TTLL2, FUT1, LENEP, CHGB, C16orf90, LEF1, RNF14, CPXM2, BMAL1, GRPR, ABCC10, LOC388248, VDAC1P1, MDS2, TLE5, CP, EPHX1, NAP1L6P, TRNP1, PHYH, HOOK2,
LIG4, CFAP61, TRIB3, COX7A2L, CFHR4, SORCS2, ZFHX3, PPCS, COPS6, ANKRD34B, GDAP1, PIGB, KLK5, INPP4B, SLC25A14, DUSP22, CNKSR3, RGPD4-DT, SEMA5A, PITRM1, IMPG1, GSKIP, DPYSL5, OTX2, GPR25,
TECPR2, CHRNA2, AACS, GJD4, LGI4, LMBR1, PDE10A, STS, BMAL2, UBE2Q2, PRKAR2A, TMEM50B, DEFB132, SLC6A8, OPRL1, FAM86B1, RFPL1, ATP1B1, ARHGDIG, FIG4, PSMG3, CNTNAP2, CLDN20, ZDHHC22, TOP3B,
ME1, TPM1, CTAGE10P, SEMA6A, SLC17A6, SMARCD3, USP6, PLEKHB2, ZNF229, ORAI2, LOC100129361, LINC00324, THBS3, ICMT, ABHD12, RASSF7, SNHG11, TC2N, PHF1, CDKN1C, CDC37, SIRT3, C1QTNF9B, MINAR2, C16orf82,
NR1D1, CTNNA2, MARCHF2, SLC35G2, LOC344967, C19orf12, ESYT3, STX1A, RGS3, LRRC36, GOLGA1, TCEAL7, FCHSD1, FGF13, AKR1C1, RRAGB, CLMN, SIKE1, PANK2, LINC00305, GIPC1, PITX2, KAZALD1, PFDN2, PROK2,
NPTXR, TLCD3B, TFB1M, NDUFB9, UQCC4, MED8, TSR3, COPS7B, KIF17, FAM13B, PCDH17, ADRA1B, BDNF, C8G, KDM4D, HSD11B1L, BMP5, LAMTOR2, KCNIP2, TLN2, NABP2, SERPINB9P1, DYNLL1, STRA13, IGKV1D-8,
NECAP1, KCNJ14, CHRFAM7A, WDR7, RAVER2, FHOD1, CCDC110, GALNTL6, ALK, REG1A, RASL11A, FAM171A2, ITM2C, NICOL1, GLRX3, ALLC, RHEBL1, CUL3, TAS2R60, RPUSD3, ADGRL2, DYRK3, LOC401131, PLPP6, TMOD4,
INA, FAM149B1, HEBP2, OLA1, TSLIG1, MRPL37, RARS2, TPH2, SYCP1, CNTNAP4, CMTR2, ABCA3, IMPG2, LYPLA2P1, C3orf70, CLUL1, NANS, NAMPT, LNP1, NIPAL1, FPR3, HCG18, FLG, CAND2, CLMP,
RHCE, UTY, PCBP3, LOC388692, BEX1, NET1, TOX3, TSPAN19, C4orf33, ERMP1, ZNF423, ARPC5L, LOC441052, VPS25, MPP2, STAMBP, LOC100130100, MXRA7, NMS, PCBD1, RASGRP2, NRSN1, TNR, ANKRD30BL, WAC-AS1,
ZBTB8OSP1, SEC23A, PAEP, KDM1B, ETFA, PPFIA3, PGP, IDH1, NDUFAB1, ZNF165, PCED1A, C22orf42, HCCAT5, P4HA2, GTF2IRD1, PCDH9, NUDT15, TRAF1, AAK1, CIT, CCNB3, ANKRD7, PPHLN1, ETNK2, SMTNL1,
CR1, GPRASP3, ADAMTS18, SHC1, PAXX, TUBB8, SLIRP-OT1, FER1L6-AS2, SNTB1, SLC67A1, OR52W1, CALB2, CUL2, TRIM61, ASGR1, DUOXA2, TMEM215, ACYP2, LGALS13, FSD1, ADAMTS19, NEDD8, ITGA3, FLJ32154, RIMS1,
ABHD12B, SERAC1, NDUFS6, UNC93B5, KCTD21, KDF1, TEX38, ZIC4, MAGIX, ABLIM1, MTRF1L, PDK1, FAM47A, ASB12, TUBA8, WNK3, IL26, TRIM69, FTH1P14, LILRB3, ATP4A, PSMC1P4, SIGLEC12, ATP6V1H, FHIP1A,
XCR1, NUS1, SV2C, RAB35, PPP2CB, PRKRA, PPID, SYNE4, SNX30, DYNC1H1, CEACAM21, ARL10, SCN2B, PEX1, HES4, GZMA, NDUFV3, MSMP, MEAK7, MTMR9, MRGPRX4, MIDN, RIT2, OR4D9, DGCR5,
RAB33B, CLNK, IQCH, CCNG1, C1orf216, TBCB, KLK10, VCX, CLCNKB, P2RY6, GRIA4, PPP4R4, NDUFAF1, PIP5KL1, CAMKK1, N4BP3, ARTN, ARVCF, NTM, SYT3, DDC, KLF7, ARG2, ACTC1, LOC100133920,
LRRC10, SMURF1, SLC9A5, LRRC75A, NBDY, ANXA13, LIPC, STARD3NL, SLC22A20P, CRYGD, RASGEF1B, SLC27A4, TBC1D9, DCXR, RFLNA, PARK7, VDAC1, CC2D2B, POMT1, TDRD12, MRAS, SSU72P1, DNAAF1, FAM157A, DOLK,
SPRYD7, TM2D3, RABAC1, ATG5, CYB5R4, OR2M3, RPLP0, KSR2, TNRC6B, OR10Q1, SCYL2, DNAJC19, SLC26A9, CADPS, TASP1, PRL, ABCC8, TMEM260, ATP5MG, ROPN1, SLC22A25, ZC3H7B, HMGCS1, TBC1D28, ABCA6,
TMEM120A, UGP2, GBA2, PTBP3, SLC25A15, MED24, PLEKHA8, FGF5, WNT3, SIGLEC17P, LGALS9B, HLA-DPB2, PSD2, PIGC, HCFC1R1, CLTA, WDR83, MECOM, KNCN, GAL3ST1, KRTAP5-11, C14orf119, ULK2, PLPP1, UROS,
DSG2, GALR1, TOM1L1, DTNBP1, FBXO36, METTL2A, GABBR2, CABP5, OR2L2, MVK, FXN, ITGA8, GRID2IP, RIMBP2, PLPPR2, GARS1, UBE2M, PPP1R27, SLC5A2, KRT25, PCOLCE2, B3GALT4, MYL12A, SHD, WNT4,
SEC24B, SLC27A6, SETDB2, RPRD1A, CFAP47

Low expression (586):
TMEM196, IFI16, CBFB, RBM38, GALNT1, RGMB, SDR16C6P, AKAP13, NTN4, PAX9, MET, MCEMP1, REPS2, HDAC1, COL24A1, BAIAP2, CREBRF, KIAA1217, PHF6, USP51, ELL2, SPRY2, ACVR1C, TPBG, TXNIP,
FAM13A, TRIM22, RIPOR2, OSMR, C8orf88, LINC00900, GPATCH11, MAF, THAP10, KCNS3, CRYL1, LRRC2, CRACDL, C2CD4D, ZNRF3, MTRR, CLHC1, ARSF, CCDC9B, IER2, SYNDIG1, BCL6, LMO4, XRN1, ZNF22,
DNAJC1, SPARCL1, C1S, EDA, XAF1, DCN, GAS1, NEDD4, PIN4, SLC16A2, LINC01249, ERBB4, SIGLEC9, COL23A1, PHYHIPL, TAGLN2, TCF12, CCDC14, IER5, TMEM200C, SLIT2, HAPLN4, BCL11B, LOC646903, NFAT5,
RBM28, GRIN2A, SEPSECS, RFC1, NUP210, DPY19L2P2, LINC00260, PHLDA1, AMMECR1, PRKCA, MGC27382, SCRN2, GPD1, FRMD4A, VEZF1, GLIPR2, ZNF740, KCTD15, HDAC11, MESD, TNFAIP3, STAG3, PTPRK, ZNF536, TCIM,
KY, PRG2, BAIAP2-DT, GAS2L3, MPEG1, FABP1, CAT, A4GALT, NFIX, LOC392264, ZBTB20, RLBP1, SORL1, CHD1L, TMEM181, TP53INP1, DDX31, SYTL3, ZCCHC8, SORCS3, KLHL14, FKBP7, COQ8A, LOC729915, GSPT2,
PALS2, RANBP2, SDAD1, ANKRD11, GUCY2GP, POU3F3, PNISR, WDR91, CSE1L, EPHA5-AS1, CHST15, PLCG2, FAM178B, CD200R1, ADGRV1, EZR, EFNB2, NMNAT3, MGC70870, NKAIN3, SNX5, SLU7, ABCB7, TLE4, PTCD3,
AKAP14, PEX6, NENF, SECISBP2, PLXND1, TESK2, LMO3, ANGEL1, RPP38, FAM228B, TACC1, RNF141, GSAP, POPDC1, THEMIS2, ITGB8, SLC5A3, ETV7, TMEM87A, C11orf96, PRIM1, CLEC4A, PTGS1, KCNJ3, UST,
ISCU, SDF2L1, CDC5L, ARAP3, HELB, VIPR2, NPY, SPSB1, XPOT, GPR160, FUT4, KDR, POP5, POU3F1, TRPC4, NPB, DNAAF5, SSBP2, ALG8, OPLAH, NTNG2, LOC730183, BNIP2, PAPLN, HNMT,
LYVE1, MAFB, QTMAN, PDE1A, ST6GAL1, CFAP276, CCNH, INO80C, GRSF1, LPL, SST, TRPC6, CCND2, SMG6, IRS1, CIRSR, TRIM71, TSPAN5, WDPCP, MBNL2, FANCA, ZNF517, CELSR1, CIDEB, RFC3,
CCK, ADGRG2, OR51M1, CHST9, STXBP5L, OVCH2, SH3RF3-AS1, SMOC1, ERG, ZNF14, HLA-F-AS1, OR13C4, EPHA5, RGL1, IL17RE, ZNF812P, CYP1B1, RSF1, GDA, ATXN7, LINC00917, SLC25A44, ASCL1, JMJD1C, NCOA3,
FAF2, TAC3, POLDIP3, CPNE3, ST18, LINC00670, MIR9-2HG, GTF2B, RCL1, HOATZ, PRTFDC1, COLQ, NFIB, TTC28, GMCL1, ITPKB, SPRED2, TMEM59, STX2, SERPING1, DDX59, PCMTD1, COL12A1, CCDC77, P2RX7,
GUSBP2, CALML4, PLEKHG3, GSE1, CNR1, SMN2, HECTD2, HYI, POM121L9P, SACK1A, ZNF184, KLF3-AS1, ZNF687, SFRP1, RAMP3, TGFB3, FGD5, APOLD1, ZNF256, ZBTB16, ABHD16B, MED20, SYCP2L, NOL8, GRIA3,
SEPTIN10, CCL4, FZD2, HLA-F, CWC22, MROH7, SYF2, ATP2B4, SOWAHB, WDR90, NUDT1, RBBP6, RSRC2, PRSS21, VGLL4, GUSBP11, ZNF763, CEP95, TLE3, BRD8, SEMA3A, LOC285074, KDM4A, MRPL43, XKR8,
KLF5, SOX6, UPP2, GK5, GIMAP4, RETN, AFF4, GLA, L3MBTL4, IL7, SPSB4, CEMIP2, CD86, SNAI3, ARHGAP28, WASHC5, ACAN, LAGE3, TTC14, ETV5, TPR, KL, RPIA, NUP205, COL28A1,
GSTA1, LOC100131510, SIPA1L1, SCUBE1, SMA4, GPR137B, RBM14, RSPO2, FXYD2, ARHGAP15, GTF3C2, CNTRL, USP49, LOC283701, CTBP2P4, HHEX, CLNS1A, MORN3, IL7R, ZNF577, EPS8, MIRLET7BHG, GRM8, BATF3, FAM228A,
GABRE, LOC441454, AIM2, TGS1, CTBP2, GINM1, SCT, RASSF2, SP8, PRKAA1, DENND5B, GSTT2, CTSB, UTP23, BHLHE22, PLAG1, ZNF44, NFIA, LY6G6D, GUSBP3, TRMT10B, ATL3, GMCL2, E2F4, LOC171391,
ZNF644, MAPRE2, ZFP3, PHF21A, UBQLNL, MAGI2, FAM95C, KLF3, ROR1, PRDM1, SMAD9, JRK, GLCCI1, LAMC1, PER2, DLX6-AS1, MAP2, ZNF177, RSRP1, GARRE1, ZNF497, CCN1, SYT8, SCGN, RPL23AP32,
TBX1, RPS6KA3, PKNOX1, CNOT6, RPS24, ANTXR1, C3P1, TMPO, MACC1, FCER1A, SATB1, WWTR1, FCGR2A, MAN1A1, NDNF, POM121L1P, DRAM2, H3-3B, RSBN1L, SEH1L, FGFR2, BCL2L11, ZFP62, CSGALNACT1, DOK5,
IL16, TMEM109, BTG3, CDH4, ASIP, EVI2A, NRIP1, NUP88, DDX27, PRRX1, PELI1, ID3, CDH23, STAT5A, POLD4, HMSD, HCLS1, HMCES, SNHG5, RMND5A, LOC283861, TMIGD1, TEKT3, PAX3, DNAJC15,
CUEDC1, PCDHB18P, C12orf56, CRIPTO, WNT11, ZNF524, CLIC2, ZNF217, OLFM4, CDC14B, ACTR8, PI4K2B, PIK3IP1, ELP2, DUSP4, HGF, GPRC5B, MGP, CALCA, NDUFB4, ZNF185, MAGEB16, ID2, TIE1, SH3RF3,
BDNF-AS, PCGF5, COG7, LIAS, THYN1, GEMIN4, TCF4, JUNB, ADRA2C, TRADD, H3C3, ZNF133, TNFRSF10B, BOLA1, EYA3, CCDC28A, LUZP4, OCA2, PCED1B, EDIL3, FLJ43681, PLOD3, DEK, LOC644083, ZNF100,
CCDC171, PLD1, CXCL12, DCAKD, SPAG4, MYO1E, P3H1, GSDMD, ETAA1, HPCA, NPTX1, PLP1, WASF2, SKIDA1, SYNE2, ASCL2, ZNF841, ABHD14B, EFCAB14, AGO1, ACADSB, LOXL1, DVL2, LRRC37A16P, SH3BGRL2,
DKC1, HVCN1, PEX12, XPR1, HLA-H, FKTN, SIAH3, RFX3, EPG5, MTG2, C1orf115, CORO2B, CYP3A5, PTMA, ACO1, PDCD7, GARIN1B, DCAF16, C9orf85, ZNF322P1, ALDH16A1, KREMEN1, SLC49A4, HSD17B10, GIMAP5,
HAUS4, C1GALT1, KHNYN, ALS2, FREM1, HEY1, MANSC4, IP6K2, CDK4, CTBS, SUPT20HL1
